cadherin binding
Drosophila melanogaster, Gene Ontology annotations

Binding to cadherin, a type I membrane protein involved in cell adhesion.

Identifier: GO:0045296
Parent terms: is a cell adhesion molecule binding
Aspect: molecular function
Evidence codes: IBA biological aspect of ancestor; IDA direct assay; IEA electronic annotation; IPI physical interaction; ISS sequence or structural similarity

Genes annotated directly (13):
- CadN2 (Cadherin-N2): enables, IBA
- ds (dachsous): enables, IPI with ft PMID:15240556
- Dlish (Dachs ligand with SH3s): enables, IPI with ft PMID:27746048; IPI with ds PMID:27746048
- CadN (Cadherin-N): enables, IPI with CadN PMID:22171007
- siz (schizo): enables, IDA PMID:22595515
- Abi (Abelson interacting protein): enables, IPI with kug PMID:26903538
- Hakai (hakai): enables, IPI with shg PMID:19682089
- ft (fat): enables, IPI with ds PMID:15240556
- arm (armadillo): enables, IEA; IBA
- alpha-Cat (alpha Catenin): enables, IEA
- CG2082 (uncharacterized protein): enables, ISS
- p120ctn (p120 catenin): enables, IBA
- ck (crinkled): enables, IPI with Cad99C PMID:25236597
